Organism: Homo sapiens
Source: Probes & Drugs

Targets (4):
- CHUDEA4_4460: covalent
- SIRT1 (sirtuin 1): biochemical pActivity 5.23
- SIRT2 (sirtuin 2): biochemical pActivity 4.69
- SIRT5 (sirtuin 5): biochemical pActivity 4.33

Compound: PD167768
